GW683134A
Homo sapiens, DSigDB

Evidence: kinase inhibitor profiling, GSK panel

Targets (6):
- ABL1 (ABL proto-oncogene 1, non-receptor tyrosine kinase): 5.56% of control activity at 1uM; 6.85% of control activity at 1uM; 8.05% of control activity at 1uM; 8.36% of control activity at 1uM
- EPHA4 (EPH receptor A4): 13.1% of control activity at 1uM
- KIT (KIT proto-oncogene, receptor tyrosine kinase): 7.86% of control activity at 1uM
- NTRK1 (neurotrophic receptor tyrosine kinase 1): 14.54% of control activity at 1uM
- NTRK3 (neurotrophic receptor tyrosine kinase 3): 10.36% of control activity at 1uM
- PDGFRA (platelet derived growth factor receptor alpha): 4.15% of control activity at 1uM; 4.61% of control activity at 1uM
